Organism: Homo sapiens
Source: Harmonizome dataset GO Molecular Function Annotations 2025
Set type: molecular function
Association: gene-molecular function associations from curated gene annotations
Measurement: association by literature curation

Genes (8):
SLC22A1, SLC22A2, SLC28A1, SLC28A2, SLC28A3, SLC29A1, SLC29A2, SLC29A3

Set: pyrimidine nucleoside transmembrane transporter activity
Link: http://amigo.geneontology.org/amigo/term/GO:0015214
